autosomal recessive dyskeratosis congenita 1
Xenopus laevis, Alliance of Genome Resources disease annotations

A dyskeratosis congenita that has material basis in an autosomal recessive mutation of the NOLA3 gene on chromosome 15q14.

Identifier: DOID:0070015
Synonyms: DKCB1
Parent terms: is a Autosomal Recessive Dyskeratosis Congenita
Evidence codes: IEA electronic annotation

Associated genes (2):
- nop10.S (NOP10 ribonucleoprotein S homeolog): implicated via orthology, IEA based on NOP10 (Hsa)
- nop10.L (NOP10 ribonucleoprotein L homeolog): implicated via orthology, IEA based on NOP10 (Hsa)
